Organism: Homo sapiens
Source: Harmonizome dataset Pathway Commons Protein-Protein Interactions
Set type: interacting protein
Association: protein-protein associations from low-throughput or high-throughput protein-protein interaction data
Measurement: association by data aggregation

Genes (163):
ADGRV1, AIMP2, ALMS1, AMER1, AMOTL1, AMOTL2, ANAPC1, ANAPC5, APC, ARHGEF17, ARHGEF2, AXIN1, BACH1, BAG2, BAG5, BANF1, BBS9, CAMSAP2, CAMSAP3, CCDC88C, CCNT1, CDC14A, CDC42EP1, CDK17, CELF1,
CELF2, CEP192, CEP295, CEP72, CEP85, CEP89, CLASP2, CNTROB, CROCC, CSNK1A1, CSNK1D, CSNK1E, CTNNA1, CTNNB1, DIAPH3, DYNLL2, EIF4G2, ELAVL1, ENKD1, ENTR1, ERC1, ERI2, FAM110B, FLII, FRG1,
FYTTD1, GIPC1, GRIA4, GSK3B, H1-4, HERC1, HIRA, HLTF, HMMR, HNRNPF, HNRNPH1, HNRNPUL1, HSD17B4, HSP90AA1, HSPA1B, HSPB1, IQCB1, IQGAP3, KLHL40, LAGE3, LARS1, LATS2, LRRFIP2, LZTS2, MAGOH,
MAP2, MATR3, MIA3, MPDZ, MPHOSPH9, MSH6, MYBBP1A, MYH2, NARF, NINL, NOL8, NOTCH1, NOTCH2, NUP160, OFD1, OGT, OTUD4, PALS1, PARD3, PATJ, PCM1, PCMTD2, PDCD7, PHF5A, PHLDB2,
PIMREG, PKP4, PLEC, PPFIA1, PPFIBP1, PPIH, PRPF3, PTBP1, PTBP2, PTBP3, PUF60, PUM1, RALY, RASAL2, RB1CC1, RBM14, RBM4, RBMS1, RNPC3, RRP36, SACK1D, SACK1H, SACS, SCN3A, SEC16A,
SETX, SF3A1, SF3B1, SF3B2, SIPA1L1, SIPA1L3, SNRNP48, SRRM1, STIP1, STXBP4, SUGP2, SUPT16H, TAF15, TANC2, TARDBP, TCF20, TCHP, TENT4A, TEX15, TMEM33, TMTC2, TNRC6B, TRIM21, TRIM27, TRIM33,
TRIM37, UBC, UNC45A, UPF1, USP54, VIPAS39, VPS33B, XIRP1, XPC, XRCC5, XRCC6, YWHAH, ZMAT5

Set: CCDC77
coiled-coil domain containing 77.  (NCBI Entrez Gene Database, 84318)
Link: http://www.ncbi.nlm.nih.gov/gene/84318
